# motor neuron axon guidance

Organism: Danio rerio
Source: FishEnrichr library Phenotype GeneRIF
Set type: genes linked to the term through PubMed papers that mention both

Genes (16):
192346 ccdc80 chn1 cntn2 dcc e2f7 flt4 foxc1a hif1ab notum2 nrp1a ntn1a pcdh18b plxna3 sema4d vegfc
